Organism: Mus musculus
Source: Alliance of Genome Resources curated wild-type expression
Aspect: anatomical structure

Genes expressed here (24):
- Acvr1 (activin A receptor, type 1): (TS21, RNA in situ) PMID:33217406; (TS20, RNA in situ) PMID:33217406; 1 more
- Angptl1 (angiopoietin-like 1): (TS25, RT-PCR) PMID:41145595
- Bcat1 (branched chain aminotransferase 1, cytosolic): (TS25, RT-PCR) PMID:41145595
- Bmp4 (bone morphogenetic protein 4): (TS20, RNA in situ) PMID:23913870
- Ccn3 (cellular communication network factor 3): (TS25, RT-PCR) PMID:41145595
- Dach1 (dachshund family transcription factor 1): (TS20, RNA in situ) PMID:9915577; (TS21, RNA in situ) PMID:9915577
- Dlk1 (delta like non-canonical Notch ligand 1): (TS25, RT-PCR) PMID:41145595
- Foxf2 (forkhead box F2): (TS20, RNA in situ) PMID:14745957
- Galnt5 (polypeptide N-acetylgalactosaminyltransferase 5): (TS25, RT-PCR) PMID:41145595
- Has2 (hyaluronan synthase 2): (TS25, RT-PCR) PMID:41145595
- Ihh (Indian hedgehog): (TS23, RNA in situ) PMID:23913870; (TS20, RNA in situ) PMID:23913870
- Irx1 (Iroquois homeobox 1): (TS20, RNA in situ) PMID:20408909; (TS21, RNA in situ) PMID:20408909
- Irx2 (Iroquois homeobox 2): (TS20, RNA in situ) PMID:20408909; (TS21, RNA in situ) PMID:20408909
- Itm2a (integral membrane protein 2A): (TS25, RT-PCR) PMID:41145595
- Myo10 (myosin X): (TS20, knock-in reporter) PMID:30679680; (TS21, knock-in reporter) PMID:30679680
- Papss2 (3'-phosphoadenosine 5'-phosphosulfate synthase 2): (TS23, RNA in situ) PMID:21267068
- Prickle1 (prickle planar cell polarity protein 1): (TS20, RNA in situ) PMID:23913870
- Rian (RNA imprinted and accumulated in nucleus): (TS25, RT-PCR) PMID:41145595
- Rprm (reprimo, TP53 dependent G2 arrest mediator candidate): (TS20, RNA in situ) PMID:34254395
- Sall1 (spalt like transcription factor 1): (TS21, RNA in situ) PMID:11231076
- Ssc5d (scavenger receptor cysteine rich family, 5 domains): (TS25, RT-PCR) PMID:41145595
- Tbx15 (T-box 15): (TS23, knock-in reporter) PMID:15652702; (TS23, RNA in situ) PMID:15652702
- Tmem97 (transmembrane protein 97): (TS23, RNA in situ) PMID:21267068
- Zfp704 (zinc finger protein 704): (TS22, knock-in reporter) PMID:17693064

Further genes annotated to more specific terms (75):
Acot6, Adam12, Bcl9l, Bnip3, Btbd3, Camkv, Ccn2, Cenps, Col27a1, Col2a1, Col8a1, Col9a1, Crispld1, Cspg4, Cthrc1, Cytl1, Daam2, E330013P04Rik, Emp3, Enpp2, Erg, Fgfrl1, Fibin, Foxc1, Foxc2,
Foxp2, Foxq1, Gli1, Gli3, H2-T22, Hoxa13, Hoxd12, Il16, Ism1, Itpr3, Jdp2, Jun, Loxl3, Marchf2, Mn1, Ndrg2, Nedd9, Ntm, Peli2, Podn, Pou3f3, Ptch1, Pth1r, Runx2, Runx3,
Sec16b, Serpine2, Slc27a1, Slc38a2, Slc38a6, Sned1, Sox9, Spmip6, Stard3nl, Stc1, Synpo, Tcam1, Tgfbi, Tgif2, Tmc5, Tmem50b, Tox, Trmt10c, Trps1, Tut7, Utrn, Wscd2, Wwp2, Zfp469, Zim1

Structure: forelimb digit 2
Identifier: EMAPA:17432
Parent terms: is a forelimb digit; is a limb digit 2
Child terms with annotated genes: forelimb digit 2 mesenchyme (23); forelimb digit 2 skin (1); forelimb digit 2 metacarpal (14); forelimb digit 2 phalanx (56); forelimb digit 2 interphalangeal joint (1)
